# PMC9975668-ccr-22-2060 Supplementary Table S6 suppts6.xlsx-Mapping DOWN-Unnamed 1

Organism: Homo sapiens
Source: Enrichr library Rummagene signatures
Set type: gene sets mined from supplementary tables of open-access papers
Resource: https://rummagene.com/

Labelled down (112):
- P4HA1 (prolyl 4-hydroxylase subunit alpha 1)
- NAGLU (N-acetyl-alpha-glucosaminidase)
- PFN2 (profilin 2)
- PGM1 (phosphoglucomutase 1)
- ALDH1L2 (aldehyde dehydrogenase 1 family member L2)
- PXDN (peroxidasin)
- RBP1 (retinol binding protein 1)
- PFKM (phosphofructokinase, muscle)
- SUMO3 (small ubiquitin like modifier 3)
- IFI35 (interferon induced protein 35)
- GANAB (glucosidase II alpha subunit)
- LRP1 (LDL receptor related protein 1)
- ATE1 (arginyltransferase 1)
- DAB2 (DAB adaptor protein 2)
- FBN1 (fibrillin 1)
- COL5A1 (collagen type V alpha 1 chain)
- PDIA4 (protein disulfide isomerase family A member 4)
- PON2 (paraoxonase 2)
- POGLUT3 (protein O-glucosyltransferase 3)
- LRRC15 (leucine rich repeat containing 15)
- P4HA2 (prolyl 4-hydroxylase subunit alpha 2)
- EVPL (envoplakin)
- GNG12 (G protein subunit gamma 12)
- HTATIP2 (HIV-1 Tat interactive protein 2)
- CTAGE4 (CTAGE family member 4)
- SUMF2 (sulfatase modifying factor 2)
- CTAGE1 (cutaneous T cell lymphoma-associated antigen 1)
- RAB23 (RAB23, member RAS oncogene family)
- CTAGE9 (CTAGE family member 9)
- CFD (complement factor D)
- FAP (fibroblast activation protein alpha)
- NAAA (N-acylethanolamine acid amidase)
- MIA2 (MIA SH3 domain ER export factor 2)
- CBR1 (carbonyl reductase 1)
- CASP14 (caspase 14)
- ITGB5 (integrin subunit beta 5)
- PLXDC2 (plexin domain containing 2)
- ABRACL (ABRA C-terminal like)
- UAP1L1 (UDP-N-acetylglucosamine pyrophosphorylase 1 like 1)
- NDUFAB1 (NADH:ubiquinone oxidoreductase subunit AB1)
- FKBP7 (FKBP prolyl isomerase 7)
- CRTAP (cartilage associated protein)
- PRKG1 (protein kinase cGMP-dependent 1)
- CTAGE15 (CTAGE family member 15)
- ECM1 (extracellular matrix protein 1)
- CBR3 (carbonyl reductase 3)
- GATM (glycine amidinotransferase)
- CTAGE6 (CTAGE family member 6)
- APCS (amyloid P component, serum)
- POFUT1 (protein O-fucosyltransferase 1)
- PTGFRN (prostaglandin F2 receptor inhibitor)
- SPON1 (spondin 1)
- ALDH2 (aldehyde dehydrogenase 2 family member)
- ERO1A (endoplasmic reticulum oxidoreductase 1 alpha)
- TIMP1 (TIMP metallopeptidase inhibitor 1)
- CASK (calcium/calmodulin dependent serine protein kinase)
- ZNF185 (zinc finger protein 185 with LIM domain)
- ALCAM (activated leukocyte cell adhesion molecule)
- RAB31 (RAB31, member RAS oncogene family)
- GUSB (glucuronidase beta)
- LSM3 (LSM3 homolog, U6 small nuclear RNA and mRNA degradation associated)
- ADA (adenosine deaminase)
- HINT2 (histidine triad nucleotide binding protein 2)
- AASDHPPT (aminoadipate-semialdehyde dehydrogenase-phosphopantetheinyl transferase)
- IFT27 (intraflagellar transport 27)
- PAPSS2 (3'-phosphoadenosine 5'-phosphosulfate synthase 2)
- COL11A1 (collagen type XI alpha 1 chain)
- BCAM (basal cell adhesion molecule (Lutheran blood group))
- TLN2 (talin 2)
- ACAD8 (acyl-CoA dehydrogenase family member 8)
- PPIC (peptidylprolyl isomerase C)
- CLIP1 (CAP-Gly domain containing linker protein 1)
- RASA1 (RAS p21 protein activator 1)
- LSM7 (LSM7 homolog, U6 small nuclear RNA and mRNA degradation associated)
- SDF2L1 (stromal cell derived factor 2 like 1)
- ADAM10 (ADAM metallopeptidase domain 10)
- AAMDC (adipogenesis associated Mth938 domain containing)
- AS3MT (arsenite methyltransferase)
- P3H1 (prolyl 3-hydroxylase 1)
- B4GALT1 (beta-1,4-galactosyltransferase 1)
- CRELD2 (CRELD disulfide isomerase 2)
- AKT2 (AKT serine/threonine kinase 2)
- LGALS3BP (galectin 3 binding protein)
- ERLIN1 (ER lipid raft associated 1)
- GABARAPL2 (GABA type A receptor associated protein like 2)
- HYOU1 (hypoxia up-regulated 1)
- NRBP1 (nuclear receptor binding protein 1)
- RDH11 (retinol dehydrogenase 11)
- PPFIBP1 (PPFIB scaffold protein 1)
- COMP (cartilage oligomeric matrix protein)
- NAMPT (nicotinamide phosphoribosyltransferase)
- BIRC6 (baculoviral IAP repeat containing 6)
- SPARC (secreted protein acidic and cysteine rich)
- CYB5A (cytochrome b5 type A)
- EEF1A2 (eukaryotic translation elongation factor 1 alpha 2)
- SORT1 (sortilin 1)
- TPPP3 (tubulin polymerization promoting protein family member 3)
- MRC2 (mannose receptor C-type 2)
- LMAN1 (lectin, mannose binding 1)
- FKBP10 (FKBP prolyl isomerase 10)
- ERBB2 (erb-b2 receptor tyrosine kinase 2)
- ISG15 (ISG15 ubiquitin like modifier)
- BLVRA (biliverdin reductase A)
- ISLR (immunoglobulin superfamily containing leucine rich repeat)
- NXN (nucleoredoxin)
- CST3 (cystatin C)
- CNN1 (calponin 1)
- CTPS2 (CTP synthase 2)
- ITGAV (integrin subunit alpha V)
- PLTP (phospholipid transfer protein)
- SLC12A2 (solute carrier family 12 member 2)
- CTAGE8 (CTAGE family member 8)

Study: PMC9975668
